inositol bisphosphate phosphatase activity
Caenorhabditis elegans, Gene Ontology annotations

Catalysis of the reaction: myo-inositol bisphosphate + H2O = myo-inositol phosphate + phosphate.

Identifier: GO:0016312
Parent terms: is a inositol phosphate phosphatase activity
Child terms with annotated genes: inositol-1,4-bisphosphate 1-phosphatase activity (1)
Aspect: molecular function
Evidence codes: IDA direct assay

Genes annotated directly (1):
- mtm-3 (Phosphatidylinositol-3,5-bisphosphate 3-phosphatase MTMR3): enables, IDA PMID:18393358

Further genes annotated to more specific terms (1):
- bpnt-1 (3'(2'),5'-bisphosphate nucleotidase 1)
